Organism: Candida tropicalis MYA-3404
Source: Gene Ontology annotations
Aspect: biological process
Evidence codes: IEA electronic annotation

Genes annotated directly (1):
- CTRG_02952 (uncharacterized protein): acts upstream of or within, IEA

GO term: positive regulation of actin filament bundle assembly
Any process that activates or increases the frequency, rate or extent of the assembly of actin filament bundles.
Identifier: GO:0032233
Synonyms: up regulation of actin filament bundle formation; up-regulation of actin filament bundle formation; upregulation of actin filament bundle formation
Parent terms: is a regulation of actin filament bundle assembly; is a positive regulation of cellular component biogenesis; is a positive regulation of cytoskeleton organization; is a positive regulation of supramolecular fiber organization
Regulates: positively regulates actin filament bundle assembly
